Compound: ETHYL 3,5-DIHYDROXYBENZOATE
Species: Homo sapiens
Database: Probes & Drugs

Targets (6):
- CA1 (carbonic anhydrase 1): biochemical pActivity 6.16
- CA2 (carbonic anhydrase 2): biochemical pActivity 6.18
- CA12 (carbonic anhydrase 12): biochemical pActivity 6.07
- CA14 (carbonic anhydrase 14): biochemical pActivity 6.08
- CA9 (carbonic anhydrase 9): biochemical pActivity 6.04
- CA7 (carbonic anhydrase 7): biochemical pActivity 6.05
